# ASH1L (ASH1 like histone lysine methyltransferase)

Organism: Homo sapiens
Source: ChEA3 tissue library, other lower GI
Content: genes co-expressed with the factor in samples of this tissue

Co-expressed genes (300):
USP34, NF1, SCAF8, ZBED6, BLTP1, SETD2, MGA, ARID2, TRIP12, SETX, RALGAPA1, ANKRD17, MYCBP2, RNF169, UBR5, TET2, SPG11, DST, BIRC6, ICE1, NSD1, EPG5, KIDINS220, USP24, BRD10,
FER, PRR14L, CPLANE1, UBR1, STAG1, BPTF, CLTC, PHF3, HECTD1, MDN1, UBR3, TASOR2, ATF7IP, ALMS1, KMT2A, LRP6, DICER1, SMAD2, MBD5, ZZZ3, JMJD1C, ARFGEF1, DOCK7, ZFYVE9, DENND4C,
DMXL1, HERC1, ERCC6, ARID1B, DOP1A, LRBA, ATG2B, RAPGEF2, NIPBL, ZNF407, AC092881.1, TPR, ANAPC1, RAB3GAP2, RLIM, FOCAD, CLASP2, MACF1, MYO9A, DIP2B, PDS5A, ATM, AQR, ERCC6L2, TAS2R30,
KMT2C, DYNC2H1, TRAPPC11, DDHD1, ARHGEF12, MED13, TRIP11, UTRN, FBXO38, VPS13B, INVS, DNAJC13, ZNF451, SMG1, FBXL4, CDK13, ASCC3, WDFY3, NCBP1, BRWD1, SMG1P3, MKLN1, CLN5, WDR7, NEGR1,
ZNF638, PSMD10P1, PRKDC, RP11-536C10.3, DDX18P1, PCM1, RTTN, PIK3C3, SMCHD1, ZMYM4, TNKS, TPP2, GAPVD1, RAB11FIP1P1, DYRK1A, ECPAS, KLHL11, TP53BP1, ANKRD50, RIF1, BMPR1A, KIAA0825, MSH6, RICTOR, PHF20L1,
ZNF460, ZBTB37, CNOT1, CLASP1, MRTFB, TTC3, NUP205, MON2, N4BP2, PRDM5, ADGRA3, ADNP, PSME4, HYDIN2, RP11-631M6.3, RELCH, MAP3K4, UNC80, CAND1, ITPR2, TOGARAM1, WAPL, CDC42BPA, RP11-274J7.3, ATAD2B,
AHCTF1, FNDC3B, NUP98, CEP192, VPS8, TAS2R64P, UBR2, KAT6A, ZNF81, CRYBG3, ZC3H11D, NBAS, CYB5R4, XRCC5, CHD9, QSER1, TRPM7, RANBP2, GADL1, NFX1, XPO4, SRD5A1, ZNF644, BLTP3B, KDM5B,
ZNF484, PBRM1, RYK, CACHD1, TIGD1, SNX13, ATE1, RABGAP1, TMEM14EP, RABEP1, LCLAT1, OTULIN, PCNX1, EXOC2, RLF, RP11-631M21.7, ZNF280D, PIK3R4, FGD6, ARIH1, EPC2, ATP7A, RNF138P1, LATS1, ARHGAP5,
RAPGEF6, MED13L, SLC2A3P4, TAS2R3, DENND4A, GPATCH2L, PBX1, USP32, NUP160, SHPRH, TAS2R15P, AL023806.1, RBM12, HUWE1, NCOA2, SYNE1, PPIP5K2, HEATR5B, ALS2, SEC24B, ERBIN, NOPCHAP1, POFUT3, ZNF587B, SP3,
PHC3, AHNAK, APC, DDX18P5, SECISBP2, FGF13, ZNF148, ZMYM2, THADA, TRAPPC3L, REPS1, RP11-157K17.5, NUP133, RPS6KC1, VWA8, RP11-539G18.1, CHD1, RP1-37M3.8, RP11-329J18.4, HBS1L, CLOCK, MAPK6P3, EXOC4, RP11-749H20.3, RAD17P2,
BMPR2, PTPRG, MAP2K4, ZSCAN30, SHOC1, NRIP1, PDHA1P1, ZC3H11A, CEP350, STARD9, AC000367.1, NR2C2, AVL9, RC3H1, ZNF594, RP11-453N18.1, HACE1, DHX9, TAS2R50, CKAP5, CCDC169, RP11-351O1.4, ZNF518B, ZNF45, B4GALNT2,
CHD8, AFF4, ZNF462, SOS2, ZNF776, YEATS2, YLPM1, RASA1, ZFX, MED23, FNIP1, BBS9, LYST, USP37, ZDBF2, RPAP2, SBNO1, GOLGB1, FAM186B, MATR3, VPS13C, TBC1D5, MLH3, ZYG11B, AMER1
